# Nr1d1 (nuclear receptor subfamily 1, group D, member 1)

Organism: Mus musculus
Source: DoRothEA, low-confidence levels D and E
Confidence scale: A (highest, curated) to E (lowest, predicted from motifs or co-expression)

Confidence E, negative mode of regulation (1):
Bmal1

Confidence E, positive mode of regulation (464):
Slc41a1, Hrh2, Clmb, Acp5, Slc7a5, Scrn1, Arpc1b, Cbfa2t3, Plxdc1, Cbs, Vmp1, Abcc8, Bhlhe40, Wnt9b, Csde1, Aoc1l2, Osm, Ptp4a2, Scyl3, Dhrs3, Ldlrad4, Itgb2, P3h3, Ikzf1, Arhgef16,
Rasgef1a, Abcg1, Cyp2d11, Gtse1, Tgm1, Cyp2d40, Vsig8, Fbxw22, Tmem270, Gata4, Nr1d2, S100a1, C1rb, Inpp5b, Krtap4-6, Cdk2ap1, Cry2, Iglc1, Iglc2, Trmt10c, Tm9sf1, Tfr2, Clip2, Cyp2d12, Prxl2a,
Megf8, Lbx1, Rims2, Pax5, Sema4a, Fundc2, Kcne3, Pop1, Tagap, Loxhd1, Lep, Egfl8, Foxn3, Golga7b, Cldn4, Ppip5k1, Radil, Or6b2b, Kctd14, Hspa4l, Samd14, Josd2, Ppp1r16b, Jakmip2, Slc25a47,
Fbxw20, Kifc3, Rasip1, Abca7, Tmem231, Slamf9, Krtap4-9, Grin2c, Ankrd49, Wnt1, Tcf7, Dus1l, Slc25a44, Dvl2, Aebp1, Rgs12, Gpr155, Zmat1, Pias4, Crb2, Zbtb44, Gjc2, Tnfsf4, Nat3, Gatad2b,
Ldha, Ddx39b, Rida, Selenok, Scyl1, Iglc4, Depp1, Gdf10, Serpina1f, Cfap65, Tlr4, Psmc3ip, Synpo, Slc2a10, Atp1b2, Prpf40a, Rrbp1, Ubxn6, Mt2, Marchf7, Fbxw25, Nisch, Gabrb2, Ptpa, Plxnc1,
Ints14, Ramac, Amot, Fbxw15, Mad2l2, Igsf21, Pex14, Zbtb43, B3galnt1, Tmem45b, Cfap68, Hirip3, Ildr2, Nhlh1, Casq2, Engase, Casq1, Gsdma, Tns2, Gpr68, Galnt7, Adgrb1, Mylk, Mill2, Igsf9,
Mau2, Tagap1, Lzts2, C1ql4, Cd6, Nat1, Gpatch2l, Odad1, Cyp2d10, Fastkd5, Crtc2, Exoc2, St3gal4, Krt72, Atg5, Zdhhc11, Tppp3, Plpp5, Ppp1r15a, Gipr, Hic2, Dock1, Dynlrb2, Rpp38, Drc5,
Spa17, Angptl6, Pbx1, Stk32c, Hcrtr1, Polr2k, Gale, Zfp532, Edn2, Arpin, Krt19, Dnmt3b, Arhgef4, Smarcal1, Utp18, Smtn, Eef1d, Ece2, Mybph, Zfp395, Lrrc31, Cyp2d9, Raet1e, Ctdnep1, Hddc2,
Pepd, Mbtd1, Nt5dc1, Pou5f2, Inpp5j, Paox, Siglec1, Bcar3, Asb6, Cacnb3, Gpr160, Dock9, Gli1, Ino80e, Or6b3, Csnk1d, Ppfia3, Magoh, Frmd3, Vasp, Arl6ip6, Syndig1l, Nadk, Srms, Bhlhe41,
Mdga1, Ubr5, Zfp385a, Septin8, Ddit3, Stxbp2, Mlec, Zfp444, Tef, Grb14, Ift122, Cyp2d34, Samd13, Rnf213, Wdr26, Aldh3b1, Vstm2l, Map7d1, Klhl3, Hes1, Rad21l, Retreg3, Chac2, Tmem95, Ppp1r3b,
Phox2b, Alg9, Mael, Tst, Hoxd11, Fbxw21, Slc5a4a, Plekhg6, Ttc39c, Btbd1, Fbxw16, Magee2, Slc10a3, Mob3c, Sun5, Homez, Gpt, Zfp488, Myo15a, Orai2, Fbf1, F8, Igf1, Rusc2, Tor4a,
Fbxw13, Ehmt2, Nat2, Krt82, Atf3, Tubb1, Gpc1, Lcmt2, Aoc1, Cdh5, Foxj2, Atp2a1, Fxr1, Tbc1d14, Cacna1s, Gtf2f1, Fbxw19, Prlr, Rgs7, Cwh43, Phlpp2, Thra, Asgr2, Ppie, Tnk2,
Gpsm1, Adora2a, Ccdc12, Chac1, Hspa8, Tbc1d10c, Lama4, Hemgn, Apoa2, Tti2, Ptprg, Kif21b, Prkd2, Pde4a, Fbxw24, Neu2, Jakmip1, Wbp2, Ciart, Anapc16, Pde2a, Crocc, Sphk2, Ncln, Shank1,
G6pc1, Rtn4r, Cyp2d22, Mapre3, Il10, Pfas, Fbxw27, Fdxacb1, Avp, Elmo3, C3, Adtrp, H1f10, Nrgn, Shmt2, Calm1, Chct1, Palm, Raet1d, Tap2, Clstn3, Zfp469, Cobll1, Srgap3, Ttpal,
Mill1, Elp5, Wwtr1, Prr5, Me1, Nherf4, Pkhd1, Nkpd1, F13a1, Fbxw26, Opa3, Per3, Artn, Pnma2, Ccnl2, Col6a1, Tspan32, Chd2, Iglc3, Tie1, Lag3, Sp2, Lrrc3, Gck, Meis3,
Tars3, Rfx1, S100a13, Aatk, Il4ra, Klhdc4, Ago1, Homer3, Ltbp3, Ubr4, Clec16a, Dnmt3c, Akna, Aoc1l1, Pim1, Kbtbd8, Cyp2d26, Glb1l, Fbxw28, Snx9, Fbxw14, Rapgef3, Or6b2, Psen2, Zfp236,
Kif5b, Aoc1l3, Bicd1, Ttyh2, Ltb, Nab2, Fam193b, Trpv1, Slc12a9, Tspan8, Cd300lg, Cd300a, Gdf15, Klhl30, Pgc, Tedc2, Slc24a1, Rd3, Aurkb, Zbtb48, Osgepl1, Atp10d, Dpysl2, Tcea2, Mapk11,
Mybbp1a, Fgd3, Dok3, Ccnj, Ano9, Dbp, Dpep2, Krtap4-8, Sytl4, Arhgef10l, Foxh1, Sox10, Vill, Grin2a, Dpagt1, Hmgcr, Aldh1a2, D2hgdh, Gnb5, Septin9, Rin1, C1ra, Celsr3, Ndrg2, Aldh1l1,
Slc43a3, Tmem185b, Begain, Slc26a5, Nod2, Lpar3, Abca2, Tubgcp6, Clcn1, Fbxw18, Mapk8, Lsmem2, Dyrk4, Scn7a
